Organism: Danio rerio
Source: Gene Ontology annotations
Aspect: molecular function
Evidence codes: IBA biological aspect of ancestor; IEA electronic annotation

Genes annotated directly (1):
- ftcd: enables, IEA; IBA

GO term: formimidoyltetrahydrofolate cyclodeaminase activity
Catalysis of the reaction: 5-formimidoyltetrahydrofolate + 2 H+ = 5,10-methenyltetrahydrofolate + NH4.
Identifier: GO:0030412
Parent terms: is a ammonia-lyase activity
